Organism: Homo sapiens
Source: Enrichr library Orphanet Augmented 2021
Set type: genes associated with a disease
Resource: http://www.orphadata.org/

Genes (101):
- TLN2 (talin 2)
- WDFY3 (WD repeat and FYVE domain containing 3)
- WASF3 (WASP family member 3)
- GRIA2 (glutamate ionotropic receptor AMPA type subunit 2)
- PAFAH1B1 (platelet activating factor acetylhydrolase 1b regulatory subunit 1)
- NCKAP1 (NCK associated protein 1)
- NCAN (neurocan)
- ADCYAP1R1 (ADCYAP receptor type I)
- RASAL2 (RAS protein activator like 2)
- CPE (carboxypeptidase E)
- PCDHGC4 (protocadherin gamma subfamily C, 4)
- PSD3 (pleckstrin and Sec7 domain containing 3)
- PHYHIPL (phytanoyl-CoA 2-hydroxylase interacting protein like)
- ATRNL1 (attractin like 1)
- NBEA (neurobeachin)
- ARHGAP21 (Rho GTPase activating protein 21)
- AKAP6 (A-kinase anchoring protein 6)
- ABI2 (abl interactor 2)
- DOCK4 (dedicator of cytokinesis 4)
- AGAP1 (ArfGAP with GTPase domain, ankyrin repeat and PH domain 1)
- FAM13C (family with sequence similarity 13 member C)
- STOX2 (storkhead box 2)
- MPDZ (multiple PDZ domain crumbs cell polarity complex component)
- DST (dystonin)
- NLGN1 (neuroligin 1)
- DYNC1LI2 (dynein cytoplasmic 1 light intermediate chain 2)
- NOVA1 (NOVA alternative splicing regulator 1)
- CLASP1 (cytoplasmic linker associated protein 1)
- CSRNP3 (cysteine and serine rich nuclear protein 3)
- ASTN1 (astrotactin 1)
- FAT3 (FAT atypical cadherin 3)
- ADCY1 (adenylate cyclase 1)
- ZYG11B (zyg-11 family member B, cell cycle regulator)
- ADGRL3 (adhesion G protein-coupled receptor L3)
- CADM2 (cell adhesion molecule 2)
- TTLL7 (tubulin tyrosine ligase like 7)
- GUCY1A2 (guanylate cyclase 1 soluble subunit alpha 2)
- ARHGEF12 (Rho guanine nucleotide exchange factor 12)
- PTPRD (protein tyrosine phosphatase receptor type D)
- LRRTM3 (leucine rich repeat transmembrane neuronal 3)
- MAP1B (microtubule associated protein 1B)
- DCLK2 (doublecortin like kinase 2)
- ADGRB3 (adhesion G protein-coupled receptor B3)
- ITSN1 (intersectin 1)
- KIDINS220 (kinase D interacting substrate 220)
- TJP1 (tight junction protein 1)
- ANK2 (ankyrin 2)
- CLASP2 (cytoplasmic linker associated protein 2)
- DCLK1 (doublecortin like kinase 1)
- NDRG4 (NDRG family member 4)
- OPCML (opioid binding protein/cell adhesion molecule like)
- DTNA (dystrobrevin alpha)
- ZNF462 (zinc finger protein 462)
- TRIM2 (tripartite motif containing 2)
- SNAP91 (synaptosome associated protein 91)
- CNTN2 (contactin 2)
- LRP1B (LDL receptor related protein 1B)
- CDR1 (cerebellar degeneration related 1)
- PREPL (prolyl endopeptidase like)
- NRXN1 (neurexin 1)
- NSG2 (neuronal vesicle trafficking associated 2)
- ALS2 (alsin Rho guanine nucleotide exchange factor ALS2)
- MAPK4 (mitogen-activated protein kinase 4)
- KIF1B (kinesin family member 1B)
- SLC35F1 (solute carrier family 35 member F1)
- MAGI2 (membrane associated guanylate kinase, WW and PDZ domain containing 2)
- MEGF10 (multiple EGF like domains 10)
- SPAG9 (sperm associated antigen 9)
- CLVS2 (clavesin 2)
- BSN (bassoon presynaptic cytomatrix protein)
- BMPR2 (bone morphogenetic protein receptor type 2)
- CAMSAP2 (calmodulin regulated spectrin associated protein family member 2)
- USP46 (ubiquitin specific peptidase 46)
- CRMP1 (collapsin response mediator protein 1)
- ATP1A2 (ATPase Na+/K+ transporting subunit alpha 2)
- ERC1 (ELKS/RAB6-interacting/CAST family member 1)
- EXOC6B (exocyst complex component 6B)
- RBFOX1 (RNA binding fox-1 homolog 1)
- RUFY3 (RUN and FYVE domain containing 3)
- EFR3B (EFR3 homolog B)
- GPRC5B (G protein-coupled receptor class C group 5 member B)
- TAOK1 (TAO kinase 1)
- AFF4 (ALF transcription elongation factor 4)
- LRRTM2 (leucine rich repeat transmembrane neuronal 2)
- SBF2 (SET binding factor 2)
- ATP9A (ATPase phospholipid transporting 9A)
- PPFIA2 (PPFI scaffold protein A2)
- FMNL2 (formin like 2)
- ARNT2 (aryl hydrocarbon receptor nuclear translocator 2)
- SPIRE1 (spire type actin nucleation factor 1)
- MAP2 (microtubule associated protein 2)
- GAP43 (growth associated protein 43)
- KALRN (kalirin RhoGEF kinase)
- APC (APC regulator of Wnt signaling pathway)
- KIF1A (kinesin family member 1A)
- PCDH19 (protocadherin 19)
- DYNC1H1 (dynein cytoplasmic 1 heavy chain 1)
- ERC2 (ELKS/RAB6-interacting/CAST family member 2)
- PLPPR4 (phospholipid phosphatase related 4)
- NFASC (neurofascin)
- DIXDC1 (DIX domain containing 1)

Set: Autosomal dominant Charcot-Marie-Tooth disease type 2A1 ORPHA:99946
